# PhoP iModulon

Organism: Bacillus subtilis 168
Source: iModulonDB, dataset modulome
Method: independent component analysis of an RNA expression compendium
Expression variance explained: 1.57%

Member genes:
- phoD (BSU_02620): phosphodiesterase/alkaline phosphatase [Inorganic ion transport and metabolism]
- ydhF (BSU_05730): unknown [Function unknown]
- phoB (BSU_05740): alkaline phosphatase III, heptaprenylglyceryl phosphate processing phosphatase [Inorganic ion transport and metabolism]
- pstBB (BSU_24950): phosphate [SW|ABC transporter] (ATP-binding protein) [Inorganic ion transport and metabolism]
- pstBA (BSU_24960): phosphate [SW|ABC transporter] (ATP-binding protein)
- pstA (BSU_24970): phosphate [SW|ABC transporter] (permease) [Inorganic ion transport and metabolism]
- pstC (BSU_24980): phosphate [SW|ABC transporter] (permease) [Inorganic ion transport and metabolism]
- pstS (BSU_24990): phosphate [SW|ABC transporter] (binding protein) [Inorganic ion transport and metabolism]
- BSU_27786: hypothetical protein
- tuaH (BSU_35540): sugar transferase [Cell wall/membrane/envelope biogenesis]
- tuaG (BSU_35550): sugar transferase [Cell wall/membrane/envelope biogenesis]
- tuaF (BSU_35560): unknown [Cell wall/membrane/envelope biogenesis]
- tuaE (BSU_35570): unknown [Cell wall/membrane/envelope biogenesis]
- tuaD (BSU_35580): UDP glucose 6-dehydrogenase
- tuaC (BSU_35590): sugar transferase [Carbohydrate transport and metabolism]
- tuaB (BSU_35600): unknown [Function unknown]
- tuaA/1 (BSU_35609): lipid carrier sugar transferase
- tuaA/2 (BSU_35610): lipid carrier sugar transferase

Regulator: PhoP
Category: Misc. Metabolism
Overlap with the known regulon: precision 94%, recall 25%
